Organism: Homo sapiens
Source: Probes & Drugs

Targets (6):
- RORC (RAR related orphan receptor C): biochemical pActivity 4.53
- IMPA1 (inositol monophosphatase 1): biochemical pActivity 6.15
- ATG4B (autophagy related 4B cysteine peptidase): biochemical pActivity 4.91
- PLA2G1B (phospholipase A2 group IB): biochemical pActivity 5.03
- SKA: biochemical pActivity 4.83
- ALDH1A1 (aldehyde dehydrogenase 1 family member A1): biochemical pActivity 5.05

Compound: WAY-353477
